# autosomal recessive intellectual developmental disorder 14

Organism: Drosophila melanogaster
Source: Alliance of Genome Resources disease annotations
Evidence codes: IEA electronic annotation

An autosomal recessive intellectual developmental disorder that has material basis in homozygous mutation in the TECR gene on chromosome 19p13.

Associated genes (1):
- Sc2 (Sc2): implicated via orthology, IEA based on TECR (Hsa)

Identifier: DOID:0081188
Synonyms: INTELLECTUAL DISABILITY, AUTOSOMAL RECESSIVE 14; mental retardation, autosomal recessive 14; MRT14; TECR-RELATED CONDITION
Parent terms: is a autosomal recessive intellectual developmental disorder
